Compound: PD233696
Species: Homo sapiens
Database: Probes & Drugs

Targets (10):
- L3MBTL1 (L3MBTL histone methyl-lysine binding protein 1): biochemical pActivity 4.4
- FTL (ferritin light chain): biochemical pActivity 4.5
- RORC (RAR related orphan receptor C): biochemical pActivity 5.05
- CYP2C19 (cytochrome P450 family 2 subfamily C member 19): biochemical pActivity 6.2
- CYP1A2 (cytochrome P450 family 1 subfamily A member 2): biochemical pActivity 5.6
- CYP3A4 (cytochrome P450 family 3 subfamily A member 4): biochemical pActivity 4.95
- MAPT (microtubule associated protein tau): biochemical pActivity 4.75
- FFP: biochemical pActivity 4.25
- KMT2A (lysine methyltransferase 2A): biochemical pActivity 4.95
- MEN1 (menin 1): biochemical pActivity 4.95
